DrugBank Drug Targets
Organism: Homo sapiens
Source: Harmonizome
Sets of proteins targeted by drugs by manual literature curation

FavId: CSF3R
(8R,9Z,12Z)-8-hydroxy-6-oxooctadeca-9,12-dienoic acid: PPARG
Desonide: NR3C1
  Triamcinolone acetonide with hydrogen instead of the fluorine substituent at position 9. A corticosteroid anti-inflammatory, it is used topically as a cream, ointment or lotion for the treatment of various skin disorders. (Chemical Entities of Biological Interest Ontology, CHEBI_204734)
Nabilone: CNR1, CNR2
Matairesinol: DHRS4L2
  A lignan that is gamma-butyrolactone in which the 3 and 4 positions are substituted by 4-hydroxy-3-methoxybenzyl groups (the 3R,4R-diastereomer). (Chemical Entities of Biological Interest Ontology, CHEBI_6698)
Bupivacaine: CYP1A2, CYP2C19, CYP2D6, CYP3A4, PTGER1, SCN10A
  A racemate composed of equimolar amounts of dextrobupivacaine and levobupivacaine. Used (in the form of its hydrochloride hydrate) as a local anaesthetic. (Chemical Entities of Biological Interest Ontology, CHEBI_3215)
Voacamine: ABCB1
  A citraconoyl group that has formula C43H52N4O5. (Chemical Entities of Biological Interest Ontology, CHEBI_10014)
PPI-2458: METAP2
(S)-blebbistatin: MYH14
  The (S)-enantiomer of blebbistatin. (Chemical Entities of Biological Interest Ontology, CHEBI_75388)
Glycerylphosphorylcholine: GM2A
3-Aminosuccinimide: LYZ
Carboprost Tromethamine: PTGER1
  The tromethamine salt of carboprost. It is used as an abortifacient agent that is effective in both the first and second trimesters of pregnancy. (Chemical Entities of Biological Interest Ontology, CHEBI_3404)
Cytidine-5'-Triphosphate: UCK2
Guanethidine: SLC6A2
Gadoxetate: ABCC2, ABCC3, ABCC4, SLCO1B1, SLCO1B3
N-Isopropyl-N'-Hydroxyguanidine: NOS1
RU78300: SRC
2-(Thiomethylene)-4-Methylpentanoic Acid: ADAM28
3,6,9,12,15-Pentaoxaheptadecane: ACHE
  A polyether that has formula C12H26O5. (Chemical Entities of Biological Interest Ontology, CHEBI_44751)
Cefadroxil: SLC15A1, SLC15A2, SLC22A5, SLC22A6, SLC22A8
  A cephalosporin bearing methyl and (2R)-2-amino-2-(4-hydroxyphenyl)acetamido groups at positions 3 and 7, respectively, of the cephem skeleton. (Chemical Entities of Biological Interest Ontology, CHEBI_3479)
Levobupivacaine: SCN10A
4-Hydroxybutan-1-Aminium: PRSS3
(3ASR,4RS,8ASR,8BRS)-4-(2-(4-FLUOROBENZYL)-1,3-DIOXODEACAHYDROPYRROLO[3,4-A] PYRROLIZIN-4-YL)BENZAMIDINE: F2
(5R,6E,8Z,11Z,14Z,17Z)-5-hydroxyicosa-6,8,11,14,17-pentaenoic acid: PPARG
4-HYDROXY-N-PROPARGYL-1(R)-AMINOINDAN: MAOB
2-[4-(2,4-Dichlorophenoxy)Phenoxy]Propanoic Acid: ACACB
Delta1-dihydrotestosterone: AR
  An anabolic steroid that differs from testosterone by having a 1,2-double bond instead of a 4,5-double bond in its A ring. A potent androgen with anabolic properties, it was legally sold as a prohormone in the U.S.A. until 2005, when it was reclassified as a Schedule III drug. (Chemical Entities of Biological Interest Ontology, CHEBI_59714)
Avanafil: PDE5A
Dimethylformamide: CELA1, REN
Carbenoxolone: HSD11B1
